NuA3b histone acetyltransferase complex
Aspergillus nidulans FGSC A4, Gene Ontology annotations

A NuA3 complex that catalyzes the acetylation of Histone H3. In S. cerevisiae, this complex consists of Eaf6p, Nto1p, Sas3p, Taf14p, Pdp3 and associates with H3K4me3 via Pdp3p.

Identifier: GO:1990468
Parent terms: is a NuA3 histone acetyltransferase complex
Aspect: cellular component
Evidence codes: IBA biological aspect of ancestor

Genes annotated directly (1):
- ANIA_06675 (putative PHD finger domain protein): part of, IBA
